Curated Gene Ontology annotations of one organism
Evidence codes: EXP inferred from experiment; IMP mutant phenotype; IPI physical interaction

extracellular region (cellular component, GO:0005576)
- bet (Protein Bet): located in, EXP PMID:11884565

host cell cytoplasm (cellular component, GO:0030430)
- bet: located in, EXP PMID:11884565

host cell nucleus (cellular component, GO:0042025)
- bet: located in, EXP PMID:11884565

host cytoskeleton (cellular component, GO:0044163)
- gag (Gag polyprotein): part of, IMP PMID:22022269

identical protein binding (molecular function, GO:0042802)
- pol (Pro-Pol polyprotein): enables, IPI with UniProtKB:P14350-PRO_0000245446 PMID:23000384

Organism: Human spumaretrovirus
